# Natural killer cell, Mammary gland

Organism: Mus musculus
Source: CellMarker 2.0
Tissue: Mammary gland
Condition: normal

Marker genes (1):
- Ncr1 (natural cytotoxicity triggering receptor 1): experiment (PMID 34745127)

Cell Ontology: CL:0000623
Papers: Ductal Macrophages Predominate in the Immune Landscape of the Lactating Mammary Gland. Frontiers in immunology 2021 (PMID 34745127)
